# 16266895-Figure1

Organism: Homo sapiens
Source: Harmonizome dataset GeneSigDB Published Gene Signatures
Set type: PubMedID
Association: gene-PubMedID associations by PubMedID of publication reporting gene signature
Measurement: association by data aggregation

Genes (54):
PPP1R26 ATP2B1 DSC2 BCL2A1 ABCC6 KLHL13 ALDH7A1 TLR8 PRKCD CD69 ABCA5 SULT1A2 JAG1 LOX LEF1 GZMB CLIC4 CD8A NBL1 PROM1 SPARC TRAF3 FGFR1 UPP1 HOXB2
MN1 PTK2 MBNL1 SLC39A11 DNER GJB1 C3AR1 CD109 SMARCD2 ITGA9 RBPMS GNAI1 BEX1 TNFAIP2 CD34 ETV5 NT5E JUP ZCCHC2 PBX3 RASSF2 DYSF APOC2 LITAF RAB3IP
HIPK2 EML4 FHL1 TNFAIP8

Study: PMID:16266895
Link: http://genesigdb.org/genesigdb/signaturedetail.jsp?signatureId=16266895-Figure1
